Organism: Homo sapiens
Source: Harmonizome dataset HMDB Metabolites of Enzymes
Set type: metabolite
Association: protein-metabolite associations by manual literature curation
Measurement: association by literature curation

Genes (34):
- APOA1 (apolipoprotein A1)
- APOA4 (apolipoprotein A4)
- APOA5 (apolipoprotein A5)
- APOB (apolipoprotein B)
- APOC3 (apolipoprotein C3)
- APOE (apolipoprotein E)
- CD36 (CD36 molecule (CD36 blood group))
- CEL (carboxyl ester lipase)
- CES1 (carboxylesterase 1)
- CETP (cholesteryl ester transfer protein)
- CPT1A (carnitine palmitoyltransferase 1A)
- CPT1B (carnitine palmitoyltransferase 1B)
- CPT2 (carnitine palmitoyltransferase 2)
- DGAT1 (diacylglycerol O-acyltransferase 1)
- DGAT2 (diacylglycerol O-acyltransferase 2)
- LIPA (lipase A, lysosomal acid type)
- LIPC (lipase C, hepatic type)
- LIPE (lipase E, hormone sensitive type)
- LIPF (lipase F, gastric type)
- LIPG (lipase G, endothelial type)
- LPL (lipoprotein lipase)
- MGLL (monoglyceride lipase)
- MOGAT1 (monoacylglycerol O-acyltransferase 1)
- MOGAT2 (monoacylglycerol O-acyltransferase 2)
- MOGAT3 (monoacylglycerol O-acyltransferase 3)
- MTTP (microsomal triglyceride transfer protein)
- P4HB (prolyl 4-hydroxylase subunit beta)
- PLB1 (phospholipase B1)
- PNLIP (pancreatic lipase)
- PNLIPRP1 (pancreatic lipase related protein 1)
- PNLIPRP2 (pancreatic lipase related protein 2 (gene/pseudogene))
- PNPLA3 (patatin like domain 3, 1-acylglycerol-3-phosphate O-acyltransferase)
- PNPLA4 (patatin like domain 4, phospholipase and triacylglycerol lipase)
- SLC27A1 (solute carrier family 27 member 1)

Gene set: TG(20:2n6/14:1(9Z)/22:5(4Z,7Z,10Z,13Z,16Z))
Link: http://www.hmdb.ca/metabolites/HMDB53360
